Disease: Cayman type cerebellar ataxia
Species: Mus musculus
Database: Rat Genome Database disease ontology annotations
Description: An autosomal recessive cerebellar ataxia characterized by marked autosomal recessive inheritance, psychomotor retardation, cerebellar dysfunction including nystagmus, intention tremor, dysarthria, and wide-based ataxic gait, hypotonia and the absence of retinal abnormalities that has material basis in mutation in the ATCAY gene on chromosome 19p13.3.
Identifier: DOID:0060694
Synonyms: ATCAY; ATCAY-RELATED CONDITION; Cayman ataxia; Cayman cerebellar ataxia
Parent terms: is a autosomal recessive cerebellar ataxia
Evidence codes: IAGP association of genotype and phenotype; ISO sequence orthology

Genes annotated directly (1):
- Atcay (ATCAY kinesin light chain interacting caytaxin): IAGP from MouseDO; ISO from CTD; ISO from OMIM; 1 more
